# embryonic/larval subperineurial glial cell

Organism: Drosophila melanogaster
Source: Alliance of Genome Resources curated wild-type expression

Any glial cell (FBbt:00005144) that is part of some larval nervous system (FBbt:00001911) and is part of some subperineurial glial sheath (FBbt:00007091).

Genes expressed here (1):
- moody (moody): (third instar larval stage, in situ reporter) PMID:34737284

Further genes annotated to more specific terms (39):
apt, bero, cas, CG3168, CG5080, ct, Dll, Eaat1, fabp, ftz, fz3, Gabat, gce, gcm, Gli, H15, hkb, how, lig, loco, Mdr65, MFS3, mirr, Nagk, Ncc69,
NimC4, Nrx-IV, Ntan1, pain, path, pnt, repo, salm, spin, svp, wg, wrapper, zfh1, zyd

Identifier: FBbt:00058255
Parent terms: is a subperineurial glial cell; is a larval surface glial cell
Child terms with annotated genes: embryonic/larval CNS subperineurial glial cell (39); embryonic/larval PNS subperineurial glial cell (4)
